# GO0009948 anterior posterior axis specification

Organism: Mus musculus
Source: miEAA, miRWalk GO mature

microRNAs (14):
mmu-miR-106b-5p mmu-miR-149-5p mmu-miR-15a-5p mmu-miR-17-5p mmu-miR-200a-3p mmu-miR-20a-5p mmu-miR-297a-5p mmu-miR-301b-3p mmu-miR-30e-5p mmu-miR-324-3p mmu-miR-340-5p mmu-miR-34b-5p mmu-miR-451a mmu-miR-9-5p
